Gene list: Overactive Bladder
Species: Homo sapiens
Database: Enrichr library DisGeNET
Set type: genes associated with a disease
Resource: https://www.disgenet.org

Genes (25):
ADCYAP1, ADRB3, ATL1, ATXN10, EDN1, FA2H, HSPD1, KIF5A, LMNB1, LRIG2, NGF, NIPA1, NR4A2, PINK1, RTN2, SACS, SNCA, SNCAIP, SPAST, SPG11, SPG7, TRPA1, TRPV4, WASHC5, ZFYVE26
